MAP2K6 (mitogen-activated protein kinase kinase 6)
Homo sapiens, KEA3, ARCHS4.coexp library

Content: genes co-expressed with the kinase across public RNA-seq samples

Co-expressed genes (300):
CYP2B6 AIFM1 CCDC152 MYF6 RBM25 FAM3B MMP26 INIP PWWP2A LRRC37A5P NEB SEMA3D CCDC169 G2E3 SVIL CACNA1S PCBP2P3 PHF6 EBF4 PCDHB13 ZNF669 HINFP ZNF518B LYZL6 ITGA6
SALL4 SNX29P2 ZNF208 LRRC2 ZNF33B UIMC1 QSER1 ACER1 PRH1 KIF21A PCDH11X GRAMD4P3 RABL2A KIAA0408 TNNT1 NME6 LRRC66 ENPP3 SUZ12P1 MSI2 ERMARD CASQ1 ELP4 SOX2 PANK1
IGF2BP3 FKBP9P1 PRKAB2 CSRP2 NRAP NTPCR SLC38A7 ZNF713 ARL17A FAM234B RYR1 SRR DENND2C PCDH19 RO60 FBXO40 NRG1 BICD1 ZNF738 ACVR2B ZNF283 TRIM3 HSP90AA2P XIRP2 TMEM252
ZCCHC4 PSPC1 PPT2-EGFL8 ENAH SELENOW ZNF714 APPL2 MINDY2 SMARCE1 ASPA TCEAL7 SPPL3 ZNF519 SINHCAF RPL29P25 NME7 CROCCP3 HELLS EPHB1 RBFOX2 POLR1F WASH4P TACC3 OR1AB1P ALKBH7
ZNF320 TTN COPS3 OR51B3P PDILT ARSG MAGED4 HSBP1 PAK6 NSMCE3 DUSP28 SOX21 KCNC4 NT5C1A GPR26 GTPBP8 TOGARAM1 NDUFA12 PPP1R3A HEY2 KLHL41 MYBPC1 SLCO5A1 EXD3 PCM1
TPTE2P6 HSFY1 ZNF793 MRPS26 SNAPC4 NCKIPSD SLC35D2 PAK5 JSRP1 TBL1XR1 RPL21P132 ZNF180 TMSB15A AMPD1 KIR3DX1 SPDYA DUS2 L2HGDH TBC1D5 GPSM1 HELB APBB2 ARFIP1 TMEM65 HMGA2
ATP8A2 ZNF101 NOS1 CASP8AP2 NYAP1 NBR2 SNX33 CMYA5 ZCWPW2 FABP5P11 SOS1 DNAI4 RAD9A PML ST3GAL2 BAIAP2L2 EGFL8 IGDCC3 EXD1 SIDT2 RRM1 CLCP2 MTCO3P21 NR1I3 USP13
RCOR2 ITGB1BP2 PFDN5 UBE4A NOX1 RNFT2 ANGPT4 AGO1 RSBN1L NDUFA6 JKAMP HELZ BCL2L2-PABPN1 TRIM72 RPL7AP11 CEP41 SNRPGP14 REP15 HCAR1 TXLNB CNOT9 MYH10 PABPC1P3 KDM5B STMN2
RBAK TMEM9 UBE2Q2P1 ZNF623 EDC4 TMEM266 PYGM MYPN PRKAA2 PANO1 RNF2 RMI2 ANKRD23 RASA4B ANKEF1 ASB11 LRRC75B SYT5 LRRC10 MYOZ1 ZNF462 CSTL1 ZNF43 RPS4XP3 THAP3
ZNF8 SHPRH NAALAD2 ACOT11 FTLP6 MYOT CACNA2D1 IQCN PHACTR3 GJC1 LARP1B SDAD1 OTOA CASP16P LCORL EMX1 ZIC2 NOL9 AKR1D1 ADAM32 DZANK1 RUBCN AGBL1 CDK5R1 DEGS2
EXOC6 CS RPS27P25 METTL22 BTBD2 LRRC30 FBXL17 CHIAP2 GOLGA2P2Y SP8 PCDHA4 ZKSCAN3 CSMD3 PYGO1 VOPP1 MED19 RPL12P4 FOXH1 PAICSP4 GOLGA2P5 ZEB1 CCDC14 CFAP221 LRRC9 SKIL
ANKRD45 LAMTOR5 TMC1 ZZZ3 ADCY2 GSTT4 DGCR8 RECQL5 PLPP5 LPAR2 PAAF1 FZD3 BAZ2B NDUFB5 CNKSR1 ZNF814 RPL3L XKR9 POT1 SANBR CBR4 ZNF385D ACP7 FBXL12 TPM1
